S100A10 (Homo sapiens): relations recorded in MSigDB transcription factor motif sets

S100A10 has its expression controlled by BACH1; CUX1; ETS1; ETS2; GATA1; HAND1; JUN; MAZ; PAX4; REL; SPI1; TAL1; TCF3; ZBTB18; ZEB1.